Organism: Homo sapiens
Source: Harmonizome dataset CCLE Cell Line Gene Expression Profiles
Set type: cell line
Association: gene-cell line associations by differential expression of gene across cell lines
Measurement: gene expression by microarray

High expression (312):
ADH1B, ABCA9, LRRC2, CCIN, PKD2, BST1, OSR1, DCN, TRPC4, PALM, SERPINB2, OSBPL8, SGMS2, CMKLR2, OLFM2, RMDN2, TMEM200A, NALCN, MN1, VASN, WNT2, MMP19, OPCML, CRHBP, CNTN5,
DDR2, ADAM12, LIMS2, COL5A1, BMP1, SEMA3C, DCTN1, ARHGAP20, SLIT3, KCTD16, FOXS1, HECW2, SEMA5A, NGF, SOD3, FBN1, RHOJ, TP53I11, KCNS2, ERCC6, CTIF, C1R, KCNK2, LACC1, TNS1,
ROR1, LRRC32, HEG1, WBP1L, NRXN3, RGS4, MEDAG, PPP2R5B, COL3A1, CLEC3B, PIP5K1C, PHACTR2, COL16A1, ABCA8, FAP, SYNPO2, NEK7, ADGRD1, NAV3, BMPER, ADGRF5, ZFPM2, ATOSB, GREM1, UACA,
LINC00161, FAM43A, IRAG1, COL6A6, PODN, LRRN3, B3GALT2, LTBP2, SLC12A4, C11orf87, STC2, FBLN5, CDC42EP2, TIMP1, RBMS3, CDH13, PLAC9, BPGM, PRKG1, CYBRD1, ADCY4, TSLP, CCN3, UST, SEPTIN11,
SLC24A3, VCAN, NPR2, LDB2, TWIST2, HSPB6, ABI3BP, SNX33, LOC100506725, PGBD3, PAPPA, RUSC2, EHD2, RGS7BP, ANK3, LRP1, ADH1A, SERINC1, NTN4, FZD4, MMP2, APPL2, ANGPTL1, C1S, SERPINA9,
OLFML1, PHETA2, FGF1, MIR31HG, MEX3B, LAMC1, SH3GLB1, PTX3, CACNB4, SPTAN1, SCN9A, SPOCK1, LUM, POSTN, CBLN3, CCDC89, ASAP2, MRGPRF, MFAP3L, DMD, FBXL5, CERCAM, TMEM119, SYNC, ACVR1,
FGD4, TRAK1, ADAMTS1, COL5A3, TAGLN, PRELP, FARP1, HHIP, CD59, SETD7, ZNF585B, SNX25, SH3PXD2A, NIPAL3, TCF21, FNIP2, COX7A1, CD248, SASH1, MICAL2, SOCS5, KLF4, GRIK2, MARCHF4, IDUA,
RPTN, VPS13A, MXRA7, FOXC2, HIF1A, ATP2B4, FHIP2A, ARHGAP31, ALPK2, MAP4K5, SYPL2, ENG, RDH8, THBS2, CCDC92, ELN, MYOCD, MFGE8, KRT34, CLIP1, FGF9, PGRMC2, CCDC190, INPP5A, CAVIN2,
TEK, PPP1R14A, SLC31A2, STX2, GPR176, NID2, PARVA, PEAK1, CNTNAP1, C1orf198, ATP2B1, HIVEP1, COPZ2, NKAPL, MYO1D, DPY19L3, SCUBE3, PREPL, PDE1A, FN1, SPATA18, SAMD3, SERAC1, QSOX1, ZMAT3,
ABCA6, PRUNE2, PRRT1, STX12, LRRC17, TRIOBP, KCTD21, SLC35E4, LOC100132891, AFAP1, PRSS12, MYL9, EXT1, SSTR1, RECK, IFFO1, RNF41, PCOLCE2, MIR100HG, NFATC4, GPR21, FHL2, DLC1, FRY, SULF1,
LOC100507165, SYNE1, CACNA2D1, HSPB2, TRAM2, FNDC3B, EFEMP2, BGN, DRP2, POGLUT3, EMILIN2, LINC00597, TAS2R16, CCDC80, ADAMTS2, ACTA2, SEC24D, GATA6, INHBA, ATP13A3, PTGS1, SEC31A, ITSN1, FBLN2, COL6A2,
SLC38A7, DACT1, AP4E1, COL4A1, MXRA8, FIBIN, NCKAP5, LHFPL6, ART4, NTM, EFL1, SVEP1, RAB5B, ADAM33, SCFD2, TPBG, PEAR1, PLBD2, PRPH2, CDH11, ASPN, CALCOCO1, FMOD, CCDC110, CACNA1C,
HYI, HNMT, TMEM217, COBLL1, ZBTB47, IL33, HTRA1, PSG11, MGARP, ATP8B2, RNF180, HYMAI

Low expression (349):
CD40LG PAX4 RBM27 SLC47A2 RIPOR3 FAM9B KLK7 SPMIP4 DPH6 SLC5A8 LINC02210 TOP1 UMODL1-AS1 SHF DCAF16 GNG13 MIX23 LYL1 ACAD10 SHISA8 MS4A7 JPH3 SOX1 PDZRN4 ARF2P
TIGD5 SIT1 FOXR1 ANKRD31 MPL DNAH17 GDPD2 LINC00173 LILRA2 MED30 NMRK2 CARMIL2 PARP15 MBL2 GHSR FEZF2 EXOC3-AS1 SAA3P NEU4 LOC100506470 NOXRED1 SP4 MUC15 TRABD MYH16
IZUMO1 SHISA9 DCAF13 FZD5 DHX9 ATP23 ZNF101 TP53AIP1 CKMT2 UTP18 NAT8 AQP4 ABHD16B LOC100507670 KLHL11 FLVCR1-DT PAICS HMGA1P4 KHDRBS1 TFAM NOD2 C8orf33 LSAMP-AS1 WDR97 GDF9
TRIM14 TAS2R40 ICMT-DT CIMIP4 FLVCR1 DEPDC1B NET1 CDKN3 C20orf204 PRR7 RHAG LOC157273 SNHG10 LINC00305 INCENP TROAP NBR2 KRTAP2-1 TBX5 NPC1L1 MYO15A ADD2 CYP7B1 DCAF4L1 PPP1R35
MCF2 MMEL1 MRTFB LCN1 ALOX15 DARS1 FOXJ1 NEK2 SECISBP2 CELA2A RFX1 SLC22A31 SNHG7 POLR1H GNG4 MYL2 TPPP2 IQCF2 ZNF436-AS1 P2RX3 MIR17HG TSEN54 RBMY3AP TRIM36 SYNE2
FERD3L NDUFB9 NDRG4 AFG2B MS4A14 HCN4 RSRC1 PGLYRP1 MEGF11 PVALB PASD1 OTUD4 C20orf141 TARS2 REG3A RPS16 CALCB CYRIB LOC100130964 NPFFR1 TMPRSS3 HOXD10 SAP25 LIMD2 GSC2
DPH2 MRPL21 NUP37 TIPE1 LOC100506446 RBM11 FFAR1 MKRN7P PDHA1 NLGN3 LINC00314 OR2B2 TMEM270 LOC644135 TARDBP SYCE1L HOXD9 DBF4B PARP16 CEBPE SLC22A11 DGCR5 NR6A1 PAFAH1B3 MUC2
PGLYRP3 RAE1 TGS1 ZNF92 CFTR MGC27382 TMEM177 IMMP1L HRG PSTPIP1 MIXL1 ANP32A PHF21B OR2J2 PMCHL2 ZNF669 LMO1 TAF4 CLDN2 COIL AFDN-DT CBX3 ZNF124 GNAT1 IMPA2
RPS6KA1 NDUFB4 SRSF2 HOATZ FGF23 CLEC1A SAPCD2 B3GALT5-AS1 LOC100506302 COA6 FBXO24 HID1 SUCLG1 SNRPA RBPJL FBN3 SEMA3G TRBV7-8 PTTG2 TECRL APOA1 H3C11 ZSCAN4 GEMIN8 PLCH2
ABCB7 MYOZ3 CAPN14 CFAP61 LBR TTN TMEM88 PDCD2L KISS1R ZNF483 COX5A LOC401052 NAALAD2 HMGB3 MSI1 H3C2 STRBP CABP1 RASGEF1C RDM1 STATH DENND2A PTTG1 RPA3 ZSCAN2
SH2B2 PXDNL HCRTR2 NRK LGALS2 FAM187B AFMID MRPS30 LOC100507065 ADGRF1 PRR11 MYL3 DPM1 LOC100507599 SPTB NUDT1 MSI2 LOC100506405 HNRNPL LGALS8-AS1 DEFA5 PPIG SLC22A6 SNRPD3 CHD4
LOC100271832 TADA1 CORO7 WDR17 GRIA1 APOO C11orf65 RBIS PMS2P1 UNC13D TAS2R5 PHKA1-AS1 DGKD PTAFR HPD SLC22A9 CCNB2 SULT2B1 DLL4 OR2M4 SLX4IP HYAL4 DCXR FKSG29 AKAP17A
PDP2 TLE6 CHRNA5 GSTA3 LOC100294362 C19orf73 CAMKV TBL1Y ZNF496 PSMD4 CXCL17 POMC MAD2L2 DUS1L CHCHD2 LOC100506272 LOC286359 LOC100507316 ING5 SNRPF CENPA VGLL1 PUS1 PKDREJ EPN3
SNTG2 NGB PEX5 SHMT1 ADORA2A MZT2A RAB42 FYB2 LINC00862 RPL35A LINC00304 TTC28-AS1 LOC401442 COX6C INTS6-AS1 MRPL12 SART3 SLC25A36 CRHR1 FRMD7 METTL16 PPM1L CD5 MAPKAPK5-AS1

Set: HS698T
disease: adenocar- cinoma (colon primary) (Cell Line Ontology, CLO_0004058)
